Organism: Homo sapiens
Source: Gene Ontology annotations
Aspect: molecular function
Evidence codes: IBA biological aspect of ancestor; IEA electronic annotation

Genes annotated directly (2):
- LTB4R: enables, IBA
- LTB4R2: enables, IBA; IEA

GO term: leukotriene B4 receptor activity
Combining with leukotriene B4, LTB4, to initiate a change in cell activity. Leukotriene B4 is also known as (6Z, 8E, 10E, 14Z)-(5S, 12R)-5,12-dihydroxyicosa-6,8,10,14-tetraen-1-oate.
Identifier: GO:0001632
Parent terms: is a leukotriene receptor activity
